positive regulation of glial cell proliferation
Bos taurus, Gene Ontology annotations

Any process that activates or increases the rate or extent of glial cell proliferation.

Identifier: GO:0060252
Parent terms: is a positive regulation of cell population proliferation; is a positive regulation of gliogenesis; is a regulation of glial cell proliferation
Regulates: positively regulates glial cell proliferation
Aspect: biological process
Evidence codes: IEA electronic annotation

Genes annotated directly: involved in, IEA (5):
- IL1B (interleukin 1 beta)
- IL6 (interleukin 6)
- PLAG1 (PLAG1 zinc finger)
- PRKCH (protein kinase C eta)
- PRKCI (protein kinase C iota)
